# sterol transfer activity

Organism: Drosophila melanogaster
Source: Gene Ontology annotations
Aspect: molecular function
Evidence codes: IBA biological aspect of ancestor; ISS sequence or structural similarity

Removes a sterol from a membrane or a monolayer lipid particle, transports it through the aqueous phase while protected in a hydrophobic pocket, and brings it to an acceptor membrane or lipid particle.

Genes annotated directly (2):
- GramD1B (GRAM domain containing 1B): enables, IBA
- Osbp (Oxysterol binding protein): enables, ISS

Further genes annotated to more specific terms (3):
- CG11069 (uncharacterized protein)
- Npc2a (Niemann-Pick type C-2a)
- Start1 (Start1)

Identifier: GO:0120015
Synonyms: sterol carrier activity
Parent terms: is a lipid transfer activity
Child terms with annotated genes: cholesterol transfer activity (4)
